adenosine transport
Homo sapiens, Gene Ontology annotations

The directed movement of adenosine, adenine riboside, into, out of or within a cell, or between cells, by means of some agent such as a transporter or pore.

Identifier: GO:0032238
Parent terms: is a nucleoside transport
Aspect: biological process
Evidence codes: IDA direct assay; IEA electronic annotation; IMP mutant phenotype; ISS sequence or structural similarity

Genes annotated directly (5):
- SLC29A3 (solute carrier family 29 member 3): involved in, IDA PMID:15701636; IMP PMID:19164483; IDA PMID:20595384; IDA PMID:28729424; 1 more
- SLC29A4 (solute carrier family 29 member 4): involved in, IDA PMID:16873718; IDA PMID:20592246; IDA PMID:31537831; IEA
- SLC29A2 (solute carrier family 29 member 2): involved in, IDA PMID:10722669; IDA PMID:12527552; IDA (has target start location external side of plasma membrane; has target end location cytoplasmic side of plasma membrane) PMID:9396714; ISS (occurs in striatum; has target start location external side of plasma membrane; has target end location cytoplasmic side of plasma membrane); 1 more
- SLC29A1 (solute carrier family 29 member 1 (Augustine blood group)): involved in, IDA PMID:10722669; IDA PMID:12527552; IDA PMID:8986748; IDA (has target start location external side of plasma membrane; has target end location cytoplasmic side of plasma membrane) PMID:9396714; 2 more
- SLC28A2 (solute carrier family 28 member 2): involved in, IDA (has target start location external side of plasma membrane; has target end location cytoplasmic side of plasma membrane; part of purine nucleoside transmembrane transport; part of neurotransmitter transport) PMID:10087507
